H3K4me3_Mobilized CD34 Primary Cells (part 1 of 3)
Homo sapiens, Harmonizome dataset Roadmap Epigenomics Histone Modification Site Profiles

Set type: histone modification site profile
Association: gene-histone modification site profile associations by modification of histone near gene in cell or tissue
Measurement: histone DNA-binding by ChIP-seq

Genes (7857):
A4GALT, AACS, AAGAB, AAK1, AAMP, AAR2, AARD, AARSD1, AASDH, AASDHPPT, AASS, ABAT, ABCA17P, ABCA3, ABCA5, ABCB10, ABCB4, ABCB8, ABCC13, ABCC3, ABCC4, ABCC6, ABCC6P1, ABCC6P2, ABCD1,
ABCD2, ABCD3, ABCG1, ABCG2, ABHD1, ABHD11, ABHD12, ABHD12B, ABHD14A, ABHD14A-ACY1, ABHD14B, ABHD15, ABHD17C, ABHD18, ABHD5, ABHD6, ABI3, ABITRAM, ABL1, ABL2, ABLIM1, ABLIM2, ABLIM3, ABRAXAS1, ABT1,
ABTB1, ABTB2, ACAA2, ACACA, ACAD10, ACAD11, ACAD8, ACAD9, ACADL, ACADSB, ACAN, ACAP1, ACAT1, ACAT2, ACBD3, ACBD4, ACE, ACHE, ACIN1, ACO1, ACO2, ACOT1, ACOT11, ACOT12, ACOT13,
ACOT8, ACOX1, ACOX2, ACOX3, ACOXL, ACP1, ACP3, ACP5, ACRBP, ACSF2, ACSF3, ACSL3, ACSL6, ACSM3, ACSS1, ACSS3, ACTA2, ACTB, ACTC1, ACTL6B, ACTN2, ACTR10, ACTR2, ACTR3, ACTR3C,
ACTR5, ACTR6, ACVR1, ACVR1C, ACVR2A, ACVRL1, ACY1, ACY3, ADA, ADAM11, ADAM15, ADAM17, ADAM23, ADAM32, ADAM33, ADAM9, ADAMTS1, ADAMTS12, ADAMTS14, ADAMTS15, ADAMTS16, ADAMTS2, ADAMTS20, ADAMTS3, ADAMTS5,
ADAMTS6, ADAMTS7, ADAMTSL3, ADAMTSL4, ADAMTSL5, ADAR, ADARB1, ADAT2, ADAT3, ADCK2, ADCK5, ADCY1, ADCY2, ADCY6, ADCY9, ADCYAP1R1, ADGB, ADGRA1, ADGRB2, ADGRB3, ADGRD1, ADGRD2, ADGRE1, ADGRE3, ADGRF3,
ADGRG6, ADGRL1, ADGRV1, ADH5, ADHFE1, ADI1, ADIRF, ADISSP, ADK, ADM2, ADORA2A-AS1, ADPRH, ADPRM, ADRA1B, ADRA1D, ADRA2A, ADRB1, ADRB2, ADRM1, ADSS1, AEBP1, AFAP1, AFAP1L1, AFDN, AFDN-DT,
AFF2, AFG1L, AFG2A, AFG3L1P, AFG3L2, AGA, AGAP1, AGBL2, AGBL3, AGBL4, AGFG2, AGK, AGL, AGMAT, AGO1, AGO2, AGO3, AGPAT5, AGRN, AGTPBP1, AGTR1, AHCTF1, AHCY, AHI1, AHI1-DT,
AHNAK2, AHSA1, AIDA, AIF1L, AIFM1, AIFM2, AIFM3, AIG1, AIMP2, AIP, AIRE, AJAP1, AK1, AK7, AK8, AK9, AKAIN1, AKAP11, AKAP13, AKAP5, AKAP7, AKAP8, AKIP1, AKR1B1, AKR7A2,
AKR7A3, AKR7L, AKT1S1, AKT2, AKTIP, ALAS1, ALDH1A2, ALDH1A3, ALDH1L1, ALDH1L2, ALDH2, ALDH3A2, ALDH4A1, ALDH5A1, ALDH6A1, ALDH9A1, ALDOC, ALG1, ALG10, ALG10B, ALG11, ALG12, ALG14, ALG1L2, ALG2,
ALG3, ALG6, ALG8, ALG9, ALKAL1, ALKBH1, ALKBH3, ALKBH4, ALKBH6, ALKBH8, ALOX15, ALOX5, ALPL, ALS2, ALS2CL, ALX1, ALYREF, AMACR, AMDHD1, AMER1, AMER2, AMFR, AMIGO1, AMIGO2, AMMECR1L,
AMN1, AMOT, AMOTL2, AMZ2, AMZ2P1, ANAPC1, ANAPC15, ANAPC16, ANAPC2, ANAPC4, ANAPC7, ANGPTL2, ANGPTL4, ANK1, ANK2, ANKDD1A, ANKEF1, ANKFY1, ANKH, ANKIB1, ANKK1, ANKLE2, ANKMY2, ANKRA2, ANKRD12,
ANKRD16, ANKRD17, ANKRD18B, ANKRD18DP, ANKRD19P, ANKRD20A11P, ANKRD20A5P, ANKRD26, ANKRD26P3, ANKRD28, ANKRD29, ANKRD30BL, ANKRD31, ANKRD34A, ANKRD35, ANKRD36, ANKRD36B, ANKRD36BP2, ANKRD39, ANKRD40, ANKRD45, ANKRD49, ANKRD53, ANKRD63, ANKS1A,
ANKS3, ANKS6, ANKZF1, ANO10, ANO3, ANO5, ANO6, ANO9, ANP32B, ANPEP, ANTKMT, ANXA2, ANXA2P2, ANXA2R, ANXA4, ANXA5, ANXA7, AOPEP, AOX1, AOX2P, AP1AR, AP1B1, AP1M1, AP1S2, AP1S3,
AP2A1, AP3B1, AP3B2, AP3M1, AP3M2, AP3S1, AP3S2, AP4B1, AP4E1, AP5M1, AP5Z1, APAF1, APBA1, APBB1, APBB3, APEH, APEX1, APEX2, APH1B, APIP, APLF, APLN, APOB, APOBEC3B, APOBEC3C,
APOBEC3D, APOBEC3F, APOBEC3H, APOE, APOM, APOO, APOOL, APPL1, APTX, AQP10, AQP11, AQP3, AQP5, AQR, ARAP1, ARAP3, ARB2A, ARC, AREG, AREL1, ARF4, ARFGAP1, ARFGEF1, ARFGEF2, ARFGEF3,
ARFIP1, ARFIP2, ARFRP1, ARG2, ARHGAP1, ARHGAP10, ARHGAP11A, ARHGAP12, ARHGAP19, ARHGAP19-SLIT1, ARHGAP20, ARHGAP22, ARHGAP24, ARHGAP26, ARHGAP27, ARHGAP33, ARHGAP42, ARHGAP45, ARHGAP5, ARHGAP6, ARHGAP8, ARHGDIG, ARHGEF10, ARHGEF10L, ARHGEF11,
ARHGEF12, ARHGEF16, ARHGEF18, ARHGEF28, ARHGEF37, ARHGEF39, ARHGEF40, ARHGEF5, ARHGEF7, ARID3A, ARID3B, ARID4A, ARID4B, ARID5B, ARIH1, ARIH2, ARIH2OS, ARK2C, ARL1, ARL15, ARL16, ARL2, ARL2-SNX15, ARL2BP, ARL3,
ARL4A, ARL5C, ARL6, ARL6IP6, ARMC1, ARMC2, ARMC3, ARMC6, ARMC7, ARMC9, ARMCX4, ARMH4, ARNT2, ARPC1A, ARPIN, ARPIN-AP3S2, ARRDC1, ARSA, ARSD, ARSI, ARSJ, ARSK, ART5, ARTN, ARVCF,
AS3MT, ASAH2B, ASAP1, ASAP2, ASAP3, ASB1, ASB13, ASB16-AS1, ASB2, ASB3, ASB6, ASB7, ASB9, ASCC2, ASCC3, ASCL1, ASF1A, ASGR2, ASH1L, ASH2L, ASIC1, ASL, ASPG, ASPHD2, ASPNAT,
ASPSCR1, ASS1, ASTE1, ASTN2, ASXL1, ASXL3, ATAD1, ATAD2B, ATAD3A, ATAD3B, ATAD5, ATE1, ATF2, ATF5, ATF6, ATG10, ATG101, ATG12, ATG14, ATG16L2, ATG2A, ATG2B, ATG3, ATG4A, ATG4B,
ATG4C, ATG5, ATG9A, ATIC, ATOH1, ATOSA, ATOSB, ATOX1, ATP10D, ATP11A, ATP13A2, ATP1A1-AS1, ATP1A3, ATP1B2, ATP1B3, ATP2B2, ATP2C2, ATP5F1A, ATP5F1C, ATP5MC1, ATP5MC2, ATP5ME, ATP5MJ, ATP5MK, ATP5PB,
ATP5PF, ATP5PO, ATP6AP1, ATP6AP2, ATP6V0A1, ATP6V0D1, ATP6V1A, ATP6V1C1, ATP6V1C2, ATP6V1D, ATP6V1E1, ATP6V1F, ATP6V1H, ATP8A2, ATP8B3, ATP8B5P, ATP9B, ATPAF2, ATPSCKMT, ATR, ATRIP, ATRNL1, ATRX, ATXN1L, ATXN7L1,
ATXN7L2, AUP1, AURKA, AURKAIP1, AURKB, AURKC, AVEN, AVPI1, AXIN1, AXL, AZI2, AZIN1, B3GALNT1, B3GALNT2, B3GALT2, B3GALT5-AS1, B3GALT6, B3GNT1, B3GNT3, B3GNT4, B3GNT7, B3GNT9, B4GALNT1, B4GALNT3, B4GALT1,
B4GALT6, B4GALT7, B9D1, B9D2, BAALC, BABAM1, BABAM2, BAG1, BAG3, BAG4, BAG5, BAIAP2, BAIAP2L1, BAIAP3, BANF1, BARX1, BASP1, BATF2, BATF3, BBIP1, BBLN, BBOF1, BBS1, BBS10, BBS12,
BBS2, BBS4, BBS5, BBS7, BBS9, BCAM, BCAN, BCAP31, BCAR3, BCAS2, BCAS3, BCAS4, BCAT2, BCCIP, BCKDHA, BCKDHB, BCL11A, BCL2, BCL2A1, BCL2L11, BCL2L12, BCL9, BCO1, BCO2, BCRP2,
BCS1L, BDH2, BDNF, BDNF-AS, BEAN1, BEND5, BEND6, BEND7, BET1, BEX2, BGLAP, BGN, BHLHE23, BHLHE40, BHMT2, BICC1, BICD1, BICDL1, BIK, BIN1, BIRC2, BLM, BLOC1S2, BLOC1S3, BLOC1S5,
BLOC1S5-TXNDC5, BLTP2, BLTP3A, BLVRA, BLVRB, BLZF1, BMAL1, BMAL2, BMP2, BMP3, BMP7, BMP8A, BMP8B, BMPER, BMPR1A, BMPR1B, BMS1, BMS1P4, BNC2, BNIP3, BOD1L1, BOK-AS1, BOLA3, BOLA3-DT, BOLL,
BORA, BORCS7, BORCS7-ASMT, BORCS8, BORCS8-MEF2B, BPGM, BPHL, BPI, BPNT1, BRAP, BRCA1, BRCC3, BRD3OS, BRD7, BRD8, BRD9, BRF1, BRF2, BRIX1, BRMS1L, BROX, BRPF3, BRSK1, BRWD1, BSCL2,
BSN, BSN-DT, BST1, BST2, BSX, BTAF1, BTBD10, BTBD2, BTBD6, BTBD9, BTD, BTF3L4, BTLA, BTN2A3P, BUB1, BUB1B, BUD13, BUD23, BYSL, BZW1, BZW2, C10orf53, C10orf88, C11orf24, C11ORF48,
C11orf65, C11orf71, C12orf42, C12orf56, C12orf60, C12orf75, C14orf119, C14orf132, C14orf39, C14orf93, C15orf40, C15orf62, C16orf46, C16orf95, C17orf100, C19orf25, C19orf33, C19orf38, C19orf44, C19orf47, C19orf73, C1D, C1GALT1, C1GALT1C1, C1orf115,
C1orf122, C1orf159, C1orf174, C1orf220, C1orf52, C1orf53, C1orf56, C1orf74, C1orf87, C1QL2, C1QL4, C1QTNF1, C1QTNF2, C1QTNF6, C1R, C1RL, C1RL-AS1, C20orf141, C20orf203, C20orf96, C21orf91, C22orf23, C22orf39, C2CD2, C2CD3,
C2CD4B, C2CD4C, C2orf42, C2orf72, C2orf76, C3AR1, C3orf52, C3orf62, C3orf70, C4orf36, C4orf46, C5AR2, C5orf15, C5orf22, C5orf34, C5orf52, C5orf63, C6orf118, C6orf120, C6orf132, C6orf52, C6orf62, C6orf89, C7orf25, C7orf57,
C8orf33, C8orf48, C8orf58, C8orf82, C9orf163, C9orf40, C9orf43, C9orf72, C9orf78, CA11, CA12, CA13, CA2, CA3, CA7, CA8, CAB39, CAB39L, CABCOCO1, CABIN1, CABP7, CABYR, CACFD1, CACHD1, CACNA1A,
CACNA1C, CACNA1D, CACNA2D1, CACNA2D2, CACNA2D3, CACNB2, CADM4, CADPS2, CAGE1, CALB2, CALCOCO1, CALCR, CALML4, CALR3, CAMK1, CAMK2B, CAMK2D, CAMK2N1, CAMK2N2, CAMK4, CAMKK1, CAMKMT, CAMLG, CAMSAP1, CAMSAP2,
CAMSAP3, CAMTA1, CAMTA2, CAND2, CANT1, CANX, CAPG, CAPN10, CAPN15, CAPN5, CAPRIN2, CAPS2, CAPSL, CAPZA1, CARD10, CARD11, CARF, CARM1, CARMIL1, CARMIL2, CARMIL3, CARNS1, CARS1, CARS2, CASC15,
CASC2, CASC3, CASK, CASKIN1, CASP12, CASP5, CASP8AP2, CASS4, CASTOR1, CASTOR3P, CATSPERE, CATSPERT, CATSPERZ, CAVIN3, CBFA2T2, CBLN1, CBX1, CBX3, CBX7, CBY1, CC2D1B, CC2D2A, CC2D2B, CCBE1, CCDC102B,
CCDC107, CCDC110, CCDC112, CCDC121, CCDC122, CCDC124, CCDC13, CCDC134, CCDC136, CCDC137, CCDC138, CCDC14, CCDC141, CCDC144BP, CCDC144NL, CCDC149, CCDC15, CCDC150, CCDC157, CCDC160, CCDC162P, CCDC163, CCDC167, CCDC169, CCDC169-SOHLH2,
CCDC170, CCDC171, CCDC174, CCDC178, CCDC180, CCDC181, CCDC184, CCDC191, CCDC24, CCDC28A, CCDC3, CCDC34, CCDC39, CCDC43, CCDC47, CCDC50, CCDC51, CCDC57, CCDC59, CCDC6, CCDC62, CCDC63, CCDC66, CCDC68, CCDC81,
CCDC82, CCDC83, CCDC87, CCDC92, CCDC93, CCDC9B, CCKBR, CCL19, CCL2, CCL23, CCN3, CCNA1, CCNB1, CCNB1IP1, CCNB2, CCNC, CCND2, CCND3, CCNDBP1, CCNE1, CCNH, CCNI2, CCNJL, CCNK, CCNL2,
CCNP, CCNQ, CCNT2, CCR4, CCR7, CCRL2, CCS, CCSAP, CCT5, CCT6A, CCT6A2P, CCT7, CCZ1, CCZ1B, CD180, CD200R1, CD22, CD24, CD274, CD276, CD28, CD2BP2, CD300LD, CD320, CD37,
CD3E, CD4, CD48, CD70, CD72, CD80, CD86, CD8A, CD8B, CD9, CD93, CD99L2, CDAN1, CDC123, CDC14B, CDC16, CDC20, CDC20B, CDC23, CDC25C, CDC26, CDC27, CDC37L1, CDC40, CDC42BPB,
CDC42BPG, CDC42EP2, CDC42EP5, CDCA3, CDCA4, CDCA5, CDH10, CDH17, CDH18, CDH23, CDH24, CDHR1, CDIN1, CDIPT, CDK10, CDK11A, CDK11B, CDK19, CDK2, CDK20, CDK5R1, CDK5R2, CDK5RAP1, CDK5RAP2, CDK5RAP3,
CDK8, CDKL2, CDKL3, CDKL5, CDKN2A, CDKN2B, CDKN2B-AS1, CDKN3, CDPF1, CDR2, CDS1, CDT1, CDYL2, CEACAM1, CEACAM4, CEBPE, CEBPG, CEBPZ, CECR7, CELF5, CELF6, CELSR2, CELSR3, CENATAC, CENPA,
CENPBD1P, CENPE, CENPF, CENPH, CENPK, CENPL, CENPM, CENPN, CENPO, CENPP, CENPQ, CENPT, CEP104, CEP112, CEP131, CEP135, CEP152, CEP162, CEP170, CEP170B, CEP19, CEP192, CEP250, CEP290, CEP41,
CEP43, CEP44, CEP55, CEP57, CEP63, CEP68, CEP70, CEP72, CEP76, CEP78, CEP83, CEP85L, CEP89, CEP97, CERCAM, CERKL, CERS1, CERS5, CES2, CETN3, CETP, CFAP119, CFAP126, CFAP144, CFAP161,
CFAP206, CFAP20DC, CFAP210, CFAP221, CFAP251, CFAP263, CFAP298, CFAP300, CFAP410, CFAP418, CFAP43, CFAP44, CFAP46, CFAP47, CFAP57, CFAP61, CFAP65, CFAP69, CFAP70, CFAP74, CFAP90, CFAP91, CFAP92, CFAP95, CFD,
CFDP1, CFH, CFI, CFTR, CGN, CGNL1, CGRRF1, CH25H, CHAC1, CHAC2, CHAMP1, CHCHD1, CHCHD10, CHCHD2, CHCHD4, CHCHD5, CHCHD6, CHCHD7, CHD8, CHDH, CHEK2, CHERP, CHFR, CHGA, CHGB,
CHI3L1, CHIC1, CHKB, CHKB-CPT1B, CHLSN, CHM, CHMP1A, CHMP1B, CHMP4C, CHMP6, CHN1, CHPF, CHPT1, CHRAC1, CHRNA7, CHRNB4, CHRNE, CHST13, CHST3, CHST6, CHST8, CHTF18, CHTF8, CHUK, CIAO1,
CIAO2B, CIAO3, CIAPIN1, CIB1, CIB2, CIBAR1, CIBAR1-DT, CIDEA, CIDECP1, CIMAP1C, CIMAP3, CIMIP2C, CIMIP6, CINP, CIP2A, CIPC, CIRBP-AS1, CIRSR, CISD2, CISD3, CIT, CITED1, CKAP2, CKAP2L, CKAP4,
CKAP5, CKMT2, CLASP1, CLBA1, CLCC1, CLCN4, CLCN6, CLCN7, CLDN1, CLDN11, CLDN3, CLDN6, CLEC12A, CLEC2L, CLEC4A, CLEC4E, CLEC7A, CLHC1, CLIC3, CLIP1, CLIP2, CLIP3, CLIP4, CLMN, CLMP,
CLN6, CLNK, CLOCK, CLPB, CLPSL2, CLPTM1L, CLSTN2, CLTB, CLTC, CLTCL1, CLU, CLUL1, CLVS2, CLXN, CLYBL, CMAHP, CMC1, CMC4, CMKLR1, CMPK1, CMPK2, CMSS1, CMTM8, CNDP2, CNEP1R1,
CNIH1, CNIH2, CNIH3, CNKSR2, CNKSR3, CNN3, CNOT12, CNOT2, CNOT3, CNOT6L, CNOT7, CNOT9, CNP, CNPY1, CNPY4, CNR2, CNTFR, CNTLN, CNTN1, CNTN4, CNTN5, CNTNAP2, CNTNAP5, COA1, COA4,
COA5, COA6, COA7, COBL, COBLL1, COCH, COG1, COG2, COG6, COG7, COG8, COL11A1, COL14A1, COL15A1, COL18A1, COL21A1, COL22A1, COL23A1, COL24A1, COL25A1, COL2A1, COL4A3, COL4A4, COL4A5, COL5A1,
COL6A1, COL6A2, COL6A5, COL7A1, COL8A1, COL9A3, COLEC12, COLGALT1, COLQ, COMMD1, COMMD10, COMMD2, COMMD3, COMMD3-BMI1, COMMD4, COMMD6, COMMD8, COMMD9, COPB1, COPB2, COPE, COPG1, COPG2, COPRS, COPS2,
COPS4, COPS6, COPS7A, COPS9, COPZ1, COPZ2, COQ2, COQ3, COQ4, COQ5, COQ8B, COQ9, CORO1B, CORO2A, CORO2B, COTL1, COX11, COX14, COX15, COX16, COX17, COX19, COX20, COX4I1, COX5B,
COX7A1, COX7A2, COXFA4, COXFA4L3, CPA6, CPAP, CPE, CPEB1, CPEB3, CPEB4, CPLANE1, CPLANE2, CPLX1, CPNE2, CPNE4, CPNE8, CPOX, CPPED1, CPQ, CPSF2, CPSF3, CPSF4, CPSF7, CPT1C, CPTP,
CPVL, CPXM1, CR1, CR1L, CRABP1, CRABP2, CRACDL, CRACR2A, CRACR2B, CREB1, CREB3L4, CREBBP, CREBL2, CREG2, CRELD1, CRELD2, CRIP2, CRIP3, CRIPT, CRISPLD2, CRK, CRLF2, CRMP1, CRNKL1, CROCC,
CROT, CRPPA, CRTC1, CRYBA2, CRYBB1, CRYBG1, CRYGD, CRYL1, CRYZ, CRYZL1, CSKMT, CSMD3, CSNK1G1, CSNK2A2, CSRNP3, CSRP2, CSTB, CSTF1, CSTF2, CSTPP1, CT62, CTDNEP1, CTDP1, CTDSPL, CTDSPL2,
CTH, CTHRC1, CTNNA1, CTNNA2, CTNNAL1, CTNNBIP1, CTNND2, CTNS, CTSC, CTSF, CTSG, CTSH, CTSL, CTSO, CTSZ, CTTN, CTTNBP2, CTTNBP2NL, CTU1, CTXN1, CTXN2, CUEDC1, CUL3, CUTA, CUTC,
CUX2, CWC15, CWC22, CWC27, CWF19L1, CWF19L2, CWH43, CXCL1, CXCL12, CXCL3, CXCL5, CXCL6, CXCL8, CXCR3, CXorf58, CXXC4, CYB561, CYB561A3, CYB561D2, CYB5A, CYB5B, CYB5D2, CYB5R5, CYBA, CYC1,
CYCS, CYP1B1-AS1, CYP24A1, CYP26B1, CYP27A1, CYP2J2, CYP2S1, CYP2U1, CYP39A1, CYP4F22, CYP4V2, CYP4X1, CYP51A1, CYP7B1, CYRIB, CYS1, CYSTM1, CYTH2, CZIB, D2HGDH, DAAM2, DACH2, DACT1, DACT2, DACT3,
DAGLA, DAGLB, DAP, DAPK2, DAPL1, DARS1, DARS2, DAW1, DBF4, DBF4B, DBI, DBNDD1, DBT, DBX2, DCAF1, DCAF12L2, DCAF13, DCAF16, DCAF17, DCAF5, DCAF6, DCAKD, DCBLD1, DCBLD2, DCDC1,
DCHS1, DCHS2, DCLK1, DCLRE1B, DCLRE1C, DCPS, DCTD, DCTN5, DCTN6, DCTPP1, DCUN1D2, DCXR, DDB1, DDI2, DDIT4, DDIT4L, DDO, DDOST, DDR2, DDX10, DDX11, DDX11L2, DDX19A, DDX23, DDX24,
DDX41, DDX42, DDX47, DDX49, DDX5, DDX51, DDX52, DDX54, DDX55, DDX59, DDX6, DDX60, DDX60L, DEDD, DEF8, DELE1, DEMA1, DENND11, DENND1C, DENND2B, DENND2C, DENND6B, DENR, DEPDC1, DEPDC1B,
DEPDC5, DERA, DERL2, DERL3, DESI1, DET1, DEUP1, DFFA, DFFB, DGAT2, DGCR5, DGCR6L, DGKE, DGKG, DGKI, DGKK, DGKQ, DGUOK, DHCR24, DHCR7, DHDDS, DHDH, DHFR2, DHODH, DHRS1,
DHRS11, DHRS12, DHRS3, DHRS4, DHRS4L1, DHRS4L2, DHRS7, DHRS7B, DHX29, DHX34, DHX35, DHX38, DHX57, DHX58, DIAPH3, DIP2A, DIP2C, DIPK1A, DIPK1C, DIRAS1, DIRAS2, DIRAS3, DIRC3, DIS3, DIS3L,
DIS3L2, DISC1, DISP1, DISP2, DISP3, DIXDC1, DKFZP434A062, DKK1, DKK4, DLAT, DLG1, DLG4, DLG5, DLGAP1, DLGAP5, DLK1, DLK2, DLL1, DLL3, DLL4, DLX1, DLX2, DLX3, DLX4, DLX6,
DMAC2L, DMAP1, DMGDH, DMRT1, DMRT2, DMRT3, DMWD, DMXL1, DMXL2, DNAAF10, DNAAF11, DNAAF19, DNAAF3, DNAAF4-CCPG1, DNAAF5, DNAAF8, DNAAF9, DNAH10, DNAH11, DNAH12, DNAH14, DNAH3, DNAH6, DNAH7, DNAH8,
DNAH9, DNAI2, DNAI3, DNAI4, DNAJA1, DNAJA3, DNAJB2, DNAJB5, DNAJB9, DNAJC10, DNAJC13, DNAJC14, DNAJC17, DNAJC18, DNAJC19, DNAJC24, DNAJC27, DNAJC27-AS1, DNAJC28, DNAJC3, DNAJC30, DNAL1, DNAL4, DNALI1, DNASE1L1,
DNASE1L2, DNER, DNM1P46, DNM3, DNM3OS, DNMBP, DNPEP, DNPH1, DNTTIP2, DOC2A, DOCK2, DOCK3, DOCK5, DOCK6, DOCK7, DOK4, DOK5, DOK6, DOK7, DOLK, DONSON, DORIP1, DPCD, DPEP2, DPH3,
DPH5, DPH6, DPM1, DPM3, DPP3, DPP6, DPP7, DPP9, DPY19L2, DPY19L2P2, DPY19L2P4, DPY19L3, DPY19L4, DPY30, DPYS, DPYSL2, DPYSL4, DRAM1, DRAM2, DRC1, DRC11, DRC2, DRC5, DRD4, DRG1,
DROSHA, DRP2, DSC3, DSCAM, DSCC1, DSEL, DSN1, DSTN, DSTYK, DTD2, DTL, DTNB, DTWD2, DTX2, DTX3, DTX3L, DTX4, DTYMK, DUOX1, DUOXA1, DUS1L, DUS2, DUS3L, DUS4L, DUSP14,
DUSP15, DUSP16, DUSP18, DUSP2, DUSP22, DUSP23, DUSP26, DUSP3, DUSP4, DUSP5, DUSP9, DVL1, DXO, DYDC1, DYDC2, DYNC2H1, DYNC2I1, DYNC2I2, DYNLRB1, DYNLRB2, DYNLT2, DYNLT2B, DYNLT3, DYRK3, DYSF,
DZANK1, DZIP1, DZIP1L, DZIP3, E2F3, E2F6, E2F7, EARS2, EBF1, EBF2, EBF3, EBF4, EBI3, EBNA1BP2, EBP, EBPL, ECD, ECE1, ECE2, ECH1, ECHDC1, ECHDC3, ECHS1, ECI1, ECI2,
ECRG4, ECT2L, EDA2R, EDAR, EDC3, EDC4, EDEM2, EDEM3, EDF1, EDN1, EDRF1, EED, EEF1A1, EEF1A2, EEF1AKMT2, EEF1B2, EEF1D, EEF1DP3, EEF1E1, EEF1E1-BLOC1S5, EEF1G, EEF2, EEF2KMT, EEFSEC, EEIG1,
EEPD1, EFCAB10, EFCAB12, EFCAB13, EFCAB6, EFCAB7, EFCC1, EFHC1, EFHC2, EFHD1, EFL1, EFNA4, EFNB2, EFNB3, EFR3A, EFS, EFTUD2, EGF, EGFLAM, EGLN2, EGR1, EGR3, EGR4, EHD4, EHHADH,
EID1, EID3, EIF1AD, EIF2AK2, EIF2AK3, EIF2B1, EIF2B2, EIF2B3, EIF2B4, EIF2D, EIF2S1, EIF2S3, EIF3D, EIF3F, EIF3I, EIF3J, EIF3K, EIF3L, EIF4A3, EIF4E1B, EIF4E2, EIF4E3, EIF4ENIF1, EIF5, EIF5A2,
EIF5B, EIF6, ELAC2, ELAPOR2, ELAVL2, ELAVL4, ELFN2, ELL3, ELMOD1, ELMOD2, ELMOD3, ELOB, ELOF1, ELOVL1, ELOVL2, ELOVL3, ELOVL4, ELP1, ELP2, ELP3, ELP4, ELP5, EMC1, EMC2, EMC3,
EMC4, EMC6, EMC7, EMC8, EME1, EMG1, EMILIN3, EML1, EML5, EMP2, EMSY, EMX1, EMX2, EN2, ENAH, ENDOD1, ENDOG, ENDOV, ENHO, ENKD1, ENO4, ENOX1, ENOX2, ENPP1, ENPP2,
ENPP4, ENPP5, ENTPD2, ENTPD3, ENTPD3-AS1, ENTPD4, ENTPD5, ENTPD7, ENTR1, ENTREP2, EOGT, EOMES, EP400, EPB41, EPB41L4A, EPB41L4B, EPB41L5, EPC2, EPCIP, EPG5, EPHA3, EPHA4, EPHA5, EPHA8, EPHB2,
EPHB3, EPHB4, EPHB6, EPHX2, EPHX3, EPM2A, EPM2AIP1, EPO, EPOP, EPRS1, EPS8, EPSTI1, ERAL1, ERBB2, ERBB3, ERBIN, ERC2, ERCC1, ERCC2, ERCC3, ERCC4, ERCC5, ERCC6, ERCC6L, ERCC6L2,
ERCC6L2-AS1, ERCC8, ERG28, ERGIC2, ERGIC3, ERI3, ERICH1, ERICH3, ERICH5, ERICH6, ERICH6B, ERLEC1, ERMAP, ERMARD, ERN1, ERO1A, ERP29, ERP44, ERRFI1, ERV3-1, ERVFRD-1, ESF1, ESM1, ESPL1, ESPN,
ESR2, ESRP1, ESX1, ESYT3, ETFBKMT, ETFDH, ETFRF1, ETNK2, ETNPPL, ETV2, ETV4, ETV5, EVA1C, EVI5L, EXD2, EXD3, EXO1, EXO5, EXOC2, EXOC3, EXOC3-AS1, EXOC5, EXOC7, EXOC8, EXOSC1,
EXOSC10, EXOSC2, EXOSC3, EXOSC5, EXOSC7, EXOSC8, EXOSC9, EXPH5, EXTL3, EYA3, EYA4, EZH2, F13A1, F2RL3, F3, F5, FA2H, FAABTP, FAAH, FAAP24, FABP5, FADS3, FADS6, FAF2, FAHD2A,
FAHD2B, FAIM2, FAM110A, FAM110C, FAM111B, FAM114A1, FAM114A2, FAM120A2P, FAM124A, FAM131B, FAM131C, FAM135A, FAM135B, FAM13C, FAM149A, FAM149B1, FAM151B, FAM153CP, FAM156A, FAM161A, FAM161B, FAM162B, FAM163A, FAM167A, FAM168A,
FAM168B, FAM171A1, FAM181B, FAM184B, FAM185A, FAM193B, FAM201A, FAM204A, FAM20A, FAM20C, FAM216A, FAM217B, FAM218A, FAM219A, FAM222A, FAM222B, FAM228A, FAM229B, FAM234B, FAM241B, FAM24B, FAM24B-CUZD1, FAM27C, FAM32A, FAM3A,
FAM3B, FAM3C, FAM47E-STBD1, FAM50A, FAM50B, FAM53A, FAM66B, FAM66C, FAM76A, FAM78B, FAM81A, FAM86B1, FAM86C1P, FAM86C2P, FAM86DP, FAM86EP, FAM86HP, FAM89A, FAM90A1, FAN1, FANCA, FANCB, FANCD2, FANCE, FANCF,
FANCG, FANCI, FANCM, FANK1, FAR1, FARP1, FARP2, FARS2, FARSB, FAS, FASN, FASTKD3, FASTKD4, FAT1, FAT4, FAU, FAXC, FBF1, FBLL1, FBLN1, FBLN2, FBLN5, FBLN7, FBN2, FBRSL1,
FBXL12, FBXL17, FBXL18, FBXL19-AS1, FBXL20, FBXL21P, FBXL6, FBXL7, FBXL9P, FBXO10, FBXO16, FBXO17, FBXO2, FBXO22, FBXO25, FBXO30, FBXO32, FBXO38, FBXO39, FBXO4, FBXO41, FBXO42, FBXO45, FBXO47, FBXO48,
FBXO5, FBXO8, FBXW11, FBXW2, FBXW7, FBXW8, FBXW9, FCER1G, FCF1, FCHSD1, FCHSD2, FCMR, FCSK, FDPS, FDX2, FDXACB1, FDXR, FECH, FEM1A, FEN1, FER1L6-AS1, FERMT2, FFAR4, FGD3, FGF14-IT1,
FGF18, FGF4, FGF5, FGF7, FGFR4, FGGY, FGL2, FH, FHAD1, FHIP1A, FHIP1B, FHIT, FHOD3, FIBCD1, FIG4, FIGNL1, FIP1L1, FKBP14, FKBP4, FKBP8, FKBP9, FKRP, FKTN, FLAD1, FLCN,
FLJ13224, FLJ16779, FLJ22184, FLJ30679, FLJ36777, FLJ37035, FLNC, FLRT3, FLT1, FLT4, FLVCR1, FLVCR2, FLYWCH2, FMC1, FMN1, FMO4, FMO5, FMOD, FN1, FN3K, FN3KRP, FNBP1L, FNBP4, FNDC1, FNDC4,
FNIP2, FNTA, FOLH1, FOXA1, FOXC2, FOXD1, FOXD3, FOXI2, FOXI3, FOXJ1, FOXO1, FOXO4, FOXP2, FOXQ1, FOXRED1, FOXRED2, FPGS, FRA10AC1, FREM2, FREM3, FRG1BP, FRMD3, FRMD5, FRMPD1, FRRS1L,
FRZB, FSBP, FSD1, FSD1L, FSIP1, FSIP2, FSTL3, FTCDNL1, FTO, FTSJ1, FTSJ3, FUBP3, FUCA1, FUNDC1, FUZ, FXR2, FYCO1, FYRD1, FZD10, FZD2, FZD4, FZD6, G0S2, G2E3, G6PD,
GAA, GAB1, GAB3, GABBR2, GABRA2, GABRD, GABRE, GABRG3, GABRQ, GABRR1, GAD2, GADD45G, GADL1, GAL, GAL3ST3, GALK2, GALNS, GALNT10, GALNT11, GALNT12, GALNT13, GALNT3, GALNT4, GALNT5, GALNTL6,
GALR1, GAN, GANC, GAPDH, GAREM1, GAREM2, GARRE1, GART, GAS1, GAS2, GAS2L1, GAS2L2, GAS5, GAS6, GAS7, GASK1A, GATA4, GATA5, GATAD2A, GATB, GATC, GATD1, GATD3, GBA1LP, GBGT1,
GBX1, GCC2, GCGR, GCHFR, GCLM, GCM2, GCOM1, GCSAM, GCSAML, GCSH, GDAP2, GDF1, GDF10, GDF3, GDF6, GDF7, GDPD5, GDPGP1, GEM, GEMIN4, GEMIN6, GEMIN8, GEN1, GFER, GFM2,
GFOD2, GFOD3P, GFPT1, GFPT2, GFRA1, GFRA2, GFRA3, GFUS, GGA1, GGACT, GGCT, GGCX, GGH, GGN, GGPS1, GGT7, GHRL, GID4, GINM1, GINS2, GINS3, GIPC1, GIPC2, GIPC3, GJA3,
GJA4, GJB2, GJB6, GJC3, GK, GK5, GKAP1, GLB1, GLB1L2, GLB1L3, GLDC, GLG1, GLI3, GLI4, GLIPR1L1, GLIPR1L2, GLIPR2, GLMN, GLMP, GLO1, GLOD4, GLP1R, GLRA3, GLRB, GLRX,
GLRX5, GLS2, GLT8D1, GLT8D2, GLTP, GLUD2, GLYATL1, GLYR1, GM2A, GMDS, GMFB, GMIP, GMNC, GMPPB, GMPR, GNA12, GNA14, GNAI3, GNAO1, GNAO1-AS1, GNAQ, GNAS, GNAS-AS1, GNAZ, GNB1,
GNB1L, GNE, GNG7, GNGT2, GNL2, GNL3, GNMT, GNPDA1, GNPDA2, GNPNAT1, GNPTG, GNRHR2, GNS, GOLGA1, GOLGA2, GOLGA3, GOLGA5, GOLGA7, GOLGA8A, GOLM2, GOLPH3L, GOLT1A, GOLT1B, GON7, GOPC,
GORAB, GORASP1, GOSR1, GOT1, GP1BA, GP9, GPA33, GPALPP1, GPAM, GPAT3, GPATCH11, GPATCH2, GPATCH3, GPATCH4, GPBP1L1, GPC1, GPC2, GPC3, GPC4, GPER1, GPKOW, GPM6B, GPN1, GPN3, GPR107,
GPR12, GPR132, GPR137B, GPR153, GPR157, GPR158, GPR161, GPR162, GPR18, GPR180, GPR21, GPR3, GPR39, GPR55, GPR63, GPR65, GPR68, GPR83, GPRASP1, GPRASP3, GPRC5A, GPRC5B, GPRC5C, GPS1, GPS2,
GPSM1, GPT2, GPX3, GPX7, GRAMD1A, GRAMD2A, GRAP2, GREB1L, GREM1, GREM2, GRHL1, GRHL3, GRHPR, GRIA2, GRIA3, GRIA4, GRID1, GRIK1, GRIK3, GRIN3A, GRIPAP1, GRK4, GRM6, GRPEL1, GRPEL2,
GRTP1, GSAP, GSDMD, GSG1L, GSK3A, GSS, GSTA4, GSTCD, GSTM2, GSTM4, GSTM5, GSTO2, GSTT1, GSTZ1, GTF2E1, GTF2E2, GTF2F1, GTF2F2, GTF2H2C, GTF2H2C_2, GTF2H3, GTF2H5, GTF2IRD1, GTF2IRD2, GTF3C1,
GTF3C2, GTF3C3, GTF3C5, GTPBP10, GTPBP2, GTPBP4, GTPBP8, GTSE1, GTSE1-DT, GTSF1, GUCD1, GUCY1A2, GUCY1B2, GUCY2D, GUSBP5, GXYLT1, GXYLT2, GYG2P1, GYS1, H1-0, H1-1, H2AC15, H2AC16, H2AC17, H2AC25
